# Megakaryocyte, Artery

Organism: Mus musculus
Source: CellMarker 2.0
Tissue: Artery
Condition: normal

Marker genes (1):
- Pf4 (platelet factor 4): review (PMID 35109673)

Cell Ontology: CL:0000556
Papers: How Single-Cell Technologies Have Provided New Insights Into Atherosclerosis. Arteriosclerosis, thrombosis, and vascular biology 2022 (PMID 35109673)
